microRNA: hsa-miR-132-5p
Species: Homo sapiens
Database: DIANA-TarBase v9

Targets supported by HITS-CLIP (276):
PEX13 FERMT2 A2M ZDHHC8 NUFIP2 SRSF11 PREX1 ZFP91-CNTF MED29 PPIA RIMS3 CAPZB FNBP1 KALRN SS18 MAF ADAR ACADVL HIPK3 PRKN EP300 SRGAP2 LRRC4B RNF168 NCOA7
EXO5 PI4KA FOXN3 RPL36 IGF2BP1 TAOK1 GDI1 SZT2 MALSU1 CSMD1 ASTN2 VPS8 WDR6 EPAS1 ABCA2 ANKFY1 SCAF8 AKIP1 CARM1 NSMCE4A ILRUN MFN2 C6orf132 MED22 NAV2
FADS2 TCF4 AK1 ISG20 PGAM2 PGBD5 FAT1 PTS ENSG00000285901 AP3S2 PPP1R13B HPS3 EGR1 CALR GATAD1 ELOVL5 TMED2 PRKAR1A BAP1 TBC1D25 BCL6 VCPIP1 PRNP TIGAR PALMD
PACSIN1 PTPN5 CAVIN2 MANBAL ZNF318 ADAMTS9 DOCK7 HNRNPH3 GPR180 RNF10 TIAM2 AP2M1 ISYNA1 APLP2 PPP2R1B SCD USP22 LAMB1 CIRBP ADSL LANCL1 MPRIP DCAF5 GLG1 RSRC2
ZRANB2 BTN2A1 PRPF8 BLMH ACTR1A UTRN GNAI3 ENC1 VPS45 FAM221A ICAM5 R3HDM4 KCNC1 IGFBPL1 PNISR MORF4L2 DDR2 GPAT4 ELAVL3 HSPA1B COL6A3 CLCN6 SEC24A CNDP2 DNAJC5
HAT1 CCNA2 VWA1 HNRNPA0 EWSR1 DUS4L-BCAP29 SLC4A3 ACAP2 CTPS2 STRBP DAZAP1 ATP6V1E1 BICD2 MYH10 EIF3K GPATCH2L PDGFRA CSRP2 CHERP GSN CECR2 NCOA6 DHRS13 DNAJA3 NIPA2
SENP3 ERGIC3 YWHAB TIGD6 DMXL1 ST6GALNAC6-1 TMOD2 CTIF RASD1 PTPN1 ARHGEF12 TRPS1 CAV1 OSBPL1A TADA3 WAC MYO18A DYNC1H1 MYOM2 LRRC8A EFTUD2 TNRC18 TARS1 CDH2 TGFBI
ZMYM3 SLC6A11 NRXN1 DLD RABL2A NSMAF DERL2 PADI2 MTCL2 G3BP1 ATG2B H2BC21 DST UBXN6 ETFDH SH3BGRL SPTAN1 ENDOG MYH11 PDE3A BRWD3 ACTB YME1L1 SMAD2 FCHO1
GPD2 KIAA0232 PCYT1A RYK UBQLN2 DORIP1 ARVCF ATXN7L3 GHITM SLC38A2 ASPM WIPI2 SLC38A7 WNT7A RC3H1 WDR47 SERPINI1 UTP20 MNT AHCY GRM7 THOP1 ERG28 TMUB2 ZFP91
STRAP RYR2 CLSTN1 NID1 PCNA GRM5 GNB5 SPATA2L MRPL57 GNB1 FASN TLN2 CABLES1 ANKLE2 FGFR1OP2 KDM1A EIF4G2 BCAP29 CDK19 ADD2 HEATR1 HRH3 VPS11 SEC31A USP9X
CSNK1A1 EIF3D PCDH9 DOCK1 UGT8 UNC79 SELENOH CNP MTMR1 AKAP13 PKD1 ZBED4 H2BC3 CNN2 CCDC90B MAPK7 RNF149 ENSG00000285218 ZFYVE28 ENSG00000284431 TUBGCP6 EIF3L ZNF532 PPP2R3A HYPK
CAMK4

Targets supported by HITS-CLIP, PAR-CLIP (2):
CNOT1, MAGOH

Targets supported by Luciferase Reporter Assay (1):
SERPINA1

Targets supported by PAR-CLIP (73):
AAK1, AP5S1, ARCN1, ARL8B, ASB6, BCL9L, BLVRB, BPNT1, CAPN15, CASK, CCNI, CD4, COPS7B, CPNE1, CYSTM1, DIDO1, DIP2B, DIP2C, DOLPP1, DUSP7, EIF5, ELL, FAM199X, FAM76B, FEM1B,
GIN1, GIT1, H2BC5, HADHB, HEBP2, HMGB2, HNRNPA2B1, HSPA2, IGF1R, KCMF1, LIPC, MARCKSL1, MN1, MRPL3, MT-CYB, MT-ND4, MTRNR2L8, NCOR1, NELFE, NPTX1, NR6A1, NUCLEOLIN, PIERCE2, POM121C, PREX2,
PRKCZ, RAB2A, SEPTIN9, SGPP1, SHMT2, SLC26A2, SON, SRRM2, STIM2, TACC2, TAF4, TAF5, TKT, TLE4, TMCO1, TRANK1, TRMT61A, TUBB, TYK2, USH2A, ZBTB44, ZDHHC12, ZFP36L1
